Organism: Canis lupus familiaris
Source: Gene Ontology annotations
Aspect: biological process
Evidence codes: IBA biological aspect of ancestor; IEA electronic annotation; IMP mutant phenotype

Genes annotated directly (4):
- MIR29B-1 (microRNA mir-29b-1): involved in, IMP (has input COL3A1; occurs in cardiac atrium fibroblast; occurs in left cardiac atrium) PMID:23459615; IMP (has input FBN1; occurs in cardiac atrium fibroblast; occurs in left cardiac atrium) PMID:23459615; IMP (has input COL1A1; occurs in cardiac atrium fibroblast; occurs in left cardiac atrium) PMID:23459615; IEA
- TNRC6A (trinucleotide repeat containing adaptor 6A): involved in, IBA; IEA
- TNRC6B (trinucleotide repeat containing adaptor 6B): involved in, IBA; IEA
- TNRC6C (trinucleotide repeat containing adaptor 6C): involved in, IBA; IEA

Genes annotated directly: involved in, IEA (258):
CNOT1, DHX9, H19, LOC102153904, LOC119881440, MIR1-1, MIR1-2, MIR101-1, MIR101-2, MIR103-1, MIR103-2, MIR105A, MIR105B, MIR106A, MIR107, MIR10A, MIR10B, MIR1185, MIR122, MIR124-1, MIR124-2, MIR124-3, MIR1249, MIR1251, MIR125A,
MIR125B-1, MIR125B-2, MIR127, MIR129-1, MIR129-2, MIR1296, MIR1306, MIR1307, MIR130A, MIR132, MIR133A, MIR133B, MIR133C, MIR134, MIR135A-1, MIR135A-2, MIR135B, MIR136, MIR137, MIR138A, MIR138B, MIR140, MIR141, MIR142, MIR143,
MIR144, MIR145, MIR146B, MIR147, MIR148A, MIR148B, MIR149, MIR150, MIR152, MIR155, MIR15A, MIR15B, MIR16-1, MIR16-2, MIR17, MIR181A-1, MIR181A-2, MIR181B-2, MIR181C, MIR182, MIR183, MIR184, MIR186, MIR187, MIR188,
MIR18A, MIR18B, MIR190A, MIR190B, MIR191, MIR1912, MIR192, MIR193A, MIR193B, MIR194, MIR195, MIR196A-1, MIR196A-2, MIR196B, MIR199-1, MIR199-2, MIR199-3, MIR19A, MIR19B-1, MIR19B-2, MIR200A, MIR200B, MIR200C, MIR203, MIR205,
MIR206, MIR207, MIR208A, MIR208B, MIR20A, MIR20B, MIR210, MIR212, MIR214, MIR215, MIR216A, MIR217, MIR218-1, MIR218-2, MIR219-1, MIR219-2, MIR224, MIR23A, MIR23B, MIR24-1, MIR24-2, MIR25, MIR26A-1, MIR26A-2, MIR26B,
MIR28, MIR299, MIR29A, MIR29B-2, MIR29C-1, MIR300, MIR302A, MIR302B, MIR302C, MIR302D, MIR30A, MIR30B, MIR30C-1, MIR30C-2, MIR30D, MIR30E, MIR32, MIR320, MIR323, MIR324, MIR326, MIR328, MIR329B, MIR330, MIR331,
MIR335, MIR338, MIR339-1, MIR33A, MIR33B, MIR340, MIR342, MIR345, MIR346, MIR34A, MIR34B, MIR34C, MIR350, MIR361, MIR367, MIR370, MIR374B, MIR375, MIR376A-2, MIR377, MIR378, MIR381, MIR382, MIR383, MIR384,
MIR3958, MIR409, MIR410, MIR411, MIR423A, MIR424, MIR425, MIR432, MIR433, MIR448, MIR449A, MIR449B, MIR450A, MIR450B, MIR451, MIR452, MIR454, MIR455, MIR485, MIR487A, MIR487B, MIR488, MIR489, MIR490, MIR491,
MIR494, MIR496, MIR497, MIR499, MIR500, MIR502, MIR503, MIR504, MIR505, MIR539, MIR542, MIR543, MIR544, MIR551A, MIR551B, MIR574, MIR582, MIR592, MIR599, MIR615, MIR628, MIR631, MIR632, MIR653, MIR665,
MIR671, MIR676, MIR7-1, MIR7-3, MIR744, MIR761, MIR764, MIR802, MIR872, MIR874, MIR875, MIR876, MIR885, MIR9-1, MIR9-2, MIR9-3, MIR92A-1, MIR92A-2, MIR93, MIR96, MIR98, MIR99A-1, MIR99A-2, MIR99B, MIRLET7A-1,
MIRLET7A-2, MIRLET7B, MIRLET7C, MIRLET7D, MIRLET7E, MIRLET7F, MIRLET7F2, MIRLET7G

Complexes and other annotated entities (218):
- familiaris (dog) Cfa-Let-7-P1d_pre stem-loop: involved in, IEA
- familiaris (dog) Cfa-Let-7-P2a1_pre stem-loop: involved in, IEA
- familiaris (dog) Cfa-Let-7-P2a2_pre stem-loop: involved in, IEA
- familiaris (dog) Cfa-Let-7-P2a3_pre stem-loop: involved in, IEA
- familiaris (dog) Cfa-Let-7-P2b1_pre stem-loop: involved in, IEA
- familiaris (dog) Cfa-Let-7-P2b2_pre stem-loop: involved in, IEA
- familiaris (dog) Cfa-Let-7-P2b3_pre stem-loop: involved in, IEA
- familiaris (dog) Cfa-Let-7-P2c1_pre stem-loop: involved in, IEA
- familiaris (dog) Cfa-Let-7-P2c2_pre stem-loop: involved in, IEA
- familiaris (dog) Cfa-Let-7-P2c3_pre stem-loop: involved in, IEA
- familiaris (dog) Cfa-Mir-1-P1_pre stem-loop: involved in, IEA
- familiaris (dog) Cfa-Mir-1-P3_pre stem-loop: involved in, IEA
- familiaris (dog) Cfa-Mir-10-P1b-v1_pre stem-loop: involved in, IEA
- familiaris (dog) Cfa-Mir-10-P1b-v2_pre stem-loop: involved in, IEA
- familiaris (dog) Cfa-Mir-10-P1c-v2_pre stem-loop: involved in, IEA
- familiaris (dog) Cfa-Mir-10-P3d_pre stem-loop: involved in, IEA
- familiaris (dog) Cfa-Mir-101-P1-v1_pre stem-loop: involved in, IEA
- familiaris (dog) Cfa-Mir-101-P1-v2_pre stem-loop: involved in, IEA
- familiaris (dog) Cfa-Mir-101-P2-v1_pre stem-loop: involved in, IEA
- familiaris (dog) Cfa-Mir-101-P2-v2_pre stem-loop: involved in, IEA
- familiaris (dog) Cfa-Mir-103-P1_pre stem-loop: involved in, IEA
- familiaris (dog) Cfa-Mir-103-P2_pre stem-loop: involved in, IEA
- familiaris (dog) Cfa-Mir-103-P4_pre stem-loop: involved in, IEA
- familiaris (dog) Cfa-Mir-105-P2_pre stem-loop: involved in, IEA
- familiaris (dog) Cfa-Mir-124-P1-v1_pre stem-loop: involved in, IEA
- familiaris (dog) Cfa-Mir-124-P1-v2_pre stem-loop: involved in, IEA
- familiaris (dog) Cfa-Mir-124-P2-v1_pre stem-loop: involved in, IEA
- familiaris (dog) Cfa-Mir-124-P2-v2_pre stem-loop: involved in, IEA
- familiaris (dog) Cfa-Mir-124-P3-v1_pre stem-loop: involved in, IEA
- familiaris (dog) Cfa-Mir-124-P3-v2_pre stem-loop: involved in, IEA
- familiaris (dog) Cfa-Mir-1251_pre stem-loop: involved in, IEA
- familiaris (dog) Cfa-Mir-127_pre stem-loop: involved in, IEA
- familiaris (dog) Cfa-Mir-129-P1_pre stem-loop: involved in, IEA
- familiaris (dog) Cfa-Mir-129-P2_pre stem-loop: involved in, IEA
- familiaris (dog) Cfa-Mir-130-P3b_pre stem-loop: involved in, IEA
- familiaris (dog) Cfa-Mir-1306_pre stem-loop: involved in, IEA
- familiaris (dog) Cfa-Mir-1307_pre stem-loop: involved in, IEA
- familiaris (dog) Cfa-Mir-132-P1_pre stem-loop: involved in, IEA
- familiaris (dog) Cfa-Mir-133-P1-v2_pre stem-loop: involved in, IEA
- familiaris (dog) Cfa-Mir-133-P2-v1_pre stem-loop: involved in, IEA
- familiaris (dog) Cfa-Mir-133-P3-v2_pre stem-loop: involved in, IEA
- familiaris (dog) Cfa-Mir-134_pre stem-loop: involved in, IEA
- familiaris (dog) Cfa-Mir-135-P1_pre stem-loop: involved in, IEA
- familiaris (dog) Cfa-Mir-135-P2_pre stem-loop: involved in, IEA
- familiaris (dog) Cfa-Mir-135-P4_pre stem-loop: involved in, IEA
- familiaris (dog) Cfa-Mir-137-P1-v1_pre stem-loop: involved in, IEA
- familiaris (dog) Cfa-Mir-137-P1-v2_pre stem-loop: involved in, IEA
- familiaris (dog) Cfa-Mir-138-P1_pre stem-loop: involved in, IEA
- familiaris (dog) Cfa-Mir-138-P2_pre stem-loop: involved in, IEA
- familiaris (dog) Cfa-Mir-142-P2-v3_pre stem-loop: involved in, IEA
- familiaris (dog) Cfa-Mir-144-v2_pre stem-loop: involved in, IEA
- familiaris (dog) Cfa-Mir-145_pre stem-loop: involved in, IEA
- familiaris (dog) Cfa-Mir-146-P1_pre stem-loop: involved in, IEA
- familiaris (dog) Cfa-Mir-147-P1-v1_pre stem-loop: involved in, IEA
- familiaris (dog) Cfa-Mir-147-P1-v2_pre stem-loop: involved in, IEA
- familiaris (dog) Cfa-Mir-147-P2-v1_pre stem-loop: involved in, IEA
- familiaris (dog) Cfa-Mir-147-P2-v2_pre stem-loop: involved in, IEA
- familiaris (dog) Cfa-Mir-15-P1c_pre stem-loop: involved in, IEA
- familiaris (dog) Cfa-Mir-15-P1d_pre stem-loop: involved in, IEA
- familiaris (dog) Cfa-Mir-154-P13_pre stem-loop: involved in, IEA
- familiaris (dog) Cfa-Mir-154-P14_pre stem-loop: involved in, IEA
- familiaris (dog) Cfa-Mir-154-P18_pre stem-loop: involved in, IEA
- familiaris (dog) Cfa-Mir-154-P19_pre stem-loop: involved in, IEA
- familiaris (dog) Cfa-Mir-154-P21_pre stem-loop: involved in, IEA
- familiaris (dog) Cfa-Mir-154-P23_pre stem-loop: involved in, IEA
- familiaris (dog) Cfa-Mir-154-P24_pre stem-loop: involved in, IEA
- familiaris (dog) Cfa-Mir-154-P28_pre stem-loop: involved in, IEA
- familiaris (dog) Cfa-Mir-154-P29_pre stem-loop: involved in, IEA
- familiaris (dog) Cfa-Mir-154-P3-v1_pre stem-loop: involved in, IEA
- familiaris (dog) Cfa-Mir-154-P3-v2_pre stem-loop: involved in, IEA
- familiaris (dog) Cfa-Mir-154-P9_pre stem-loop: involved in, IEA
- familiaris (dog) Cfa-Mir-17-P1a_pre stem-loop: involved in, IEA
- familiaris (dog) Cfa-Mir-17-P1c_pre stem-loop: involved in, IEA
- familiaris (dog) Cfa-Mir-17-P1d_pre stem-loop: involved in, IEA
- familiaris (dog) Cfa-Mir-17-P2a_pre stem-loop: involved in, IEA
- familiaris (dog) Cfa-Mir-17-P2c_pre stem-loop: involved in, IEA
- familiaris (dog) Cfa-Mir-17-P4c_pre stem-loop: involved in, IEA
- familiaris (dog) Cfa-Mir-17-P4d_pre stem-loop: involved in, IEA
- familiaris (dog) Cfa-Mir-184_pre stem-loop: involved in, IEA
- familiaris (dog) Cfa-Mir-187_pre stem-loop: involved in, IEA
- familiaris (dog) Cfa-Mir-19-P2a_pre stem-loop: involved in, IEA
- familiaris (dog) Cfa-Mir-19-P2c_pre stem-loop: involved in, IEA
- familiaris (dog) Cfa-Mir-194-P4_pre stem-loop: involved in, IEA
- familiaris (dog) Cfa-Mir-199-P1-v2_pre stem-loop: involved in, IEA
- familiaris (dog) Cfa-Mir-199-P2-v3_pre stem-loop: involved in, IEA
- familiaris (dog) Cfa-Mir-199-P3-v2_pre stem-loop: involved in, IEA
- familiaris (dog) Cfa-Mir-203-v1_pre stem-loop: involved in, IEA
- familiaris (dog) Cfa-Mir-205-P4_pre stem-loop: involved in, IEA
- familiaris (dog) Cfa-Mir-208-P1-v1_pre stem-loop: involved in, IEA
- familiaris (dog) Cfa-Mir-208-P2_pre stem-loop: involved in, IEA
- familiaris (dog) Cfa-Mir-210_pre stem-loop: involved in, IEA
- familiaris (dog) Cfa-Mir-214-v1_pre stem-loop: involved in, IEA
- familiaris (dog) Cfa-Mir-219-P2-as_pre stem-loop: involved in, IEA
- familiaris (dog) Cfa-Mir-219-P3_pre stem-loop: involved in, IEA
- familiaris (dog) Cfa-Mir-23-P2_pre stem-loop: involved in, IEA
- familiaris (dog) Cfa-Mir-23-P3_pre stem-loop: involved in, IEA
- familiaris (dog) Cfa-Mir-24-P2_pre stem-loop: involved in, IEA
- familiaris (dog) Cfa-Mir-24-P3_pre stem-loop: involved in, IEA
- familiaris (dog) Cfa-Mir-26-P2_pre stem-loop: involved in, IEA
- familiaris (dog) Cfa-Mir-29-P1b-v1_pre stem-loop: involved in, IEA
- familiaris (dog) Cfa-Mir-29-P1b-v2_pre stem-loop: involved in, IEA
- familiaris (dog) Cfa-Mir-29-P1d-v1_pre stem-loop: involved in, IEA
- familiaris (dog) Cfa-Mir-29-P1d-v2_pre stem-loop: involved in, IEA
- familiaris (dog) Cfa-Mir-328_pre stem-loop: involved in, IEA
- familiaris (dog) Cfa-Mir-33-P1_pre stem-loop: involved in, IEA
- familiaris (dog) Cfa-Mir-330-v1_pre stem-loop: involved in, IEA
- familiaris (dog) Cfa-Mir-338-P2-as_pre stem-loop: involved in, IEA
- familiaris (dog) Cfa-Mir-339_pre stem-loop: involved in, IEA
- familiaris (dog) Cfa-Mir-34-P3b_pre stem-loop: involved in, IEA
- familiaris (dog) Cfa-Mir-34-P3c_pre stem-loop: involved in, IEA
- familiaris (dog) Cfa-Mir-342_pre stem-loop: involved in, IEA
- familiaris (dog) Cfa-Mir-350_pre stem-loop: involved in, IEA
- familiaris (dog) Cfa-Mir-361-v2_pre stem-loop: involved in, IEA
- familiaris (dog) Cfa-Mir-362-P3a-v1_pre stem-loop: involved in, IEA
- familiaris (dog) Cfa-Mir-362-P3a-v2_pre stem-loop: involved in, IEA
- familiaris (dog) Cfa-Mir-362-P3b_pre stem-loop: involved in, IEA
- familiaris (dog) Cfa-Mir-362-P6_pre stem-loop: involved in, IEA
- familiaris (dog) Cfa-Mir-370_pre stem-loop: involved in, IEA
- familiaris (dog) Cfa-Mir-375_pre stem-loop: involved in, IEA
- familiaris (dog) Cfa-Mir-383-v2_pre stem-loop: involved in, IEA
- familiaris (dog) Cfa-Mir-430-P1_pre stem-loop: involved in, IEA
- familiaris (dog) Cfa-Mir-430-P2_pre stem-loop: involved in, IEA
- familiaris (dog) Cfa-Mir-430-P3_pre stem-loop: involved in, IEA
- familiaris (dog) Cfa-Mir-430-P4_pre stem-loop: involved in, IEA
- familiaris (dog) Cfa-Mir-432_pre stem-loop: involved in, IEA
- familiaris (dog) Cfa-Mir-450-P1_pre stem-loop: involved in, IEA
- familiaris (dog) Cfa-Mir-451_pre stem-loop: involved in, IEA
- familiaris (dog) Cfa-Mir-455-v2_pre stem-loop: involved in, IEA
- familiaris (dog) Cfa-Mir-459_pre stem-loop: involved in, IEA
- familiaris (dog) Cfa-Mir-486_pre stem-loop: involved in, IEA
- familiaris (dog) Cfa-Mir-489_pre stem-loop: involved in, IEA
- familiaris (dog) Cfa-Mir-491_pre stem-loop: involved in, IEA
- familiaris (dog) Cfa-Mir-504-v1_pre stem-loop: involved in, IEA
- familiaris (dog) Cfa-Mir-504-v2_pre stem-loop: involved in, IEA
- familiaris (dog) Cfa-Mir-505-v1_pre stem-loop: involved in, IEA
- familiaris (dog) Cfa-Mir-551-P1_pre stem-loop: involved in, IEA
- familiaris (dog) Cfa-Mir-551-P2_pre stem-loop: involved in, IEA
- familiaris (dog) Cfa-Mir-599_pre stem-loop: involved in, IEA
- familiaris (dog) Cfa-Mir-628_pre stem-loop: involved in, IEA
- familiaris (dog) Cfa-Mir-671_pre stem-loop: involved in, IEA
- familiaris (dog) Cfa-Mir-8-P1a_pre stem-loop: involved in, IEA
- familiaris (dog) Cfa-Mir-8-P2a_pre stem-loop: involved in, IEA
- familiaris (dog) Cfa-Mir-8-P2b_pre stem-loop: involved in, IEA
- familiaris (dog) Cfa-Mir-874_pre stem-loop: involved in, IEA
- familiaris (dog) Cfa-Mir-877_pre stem-loop: involved in, IEA
- familiaris (dog) Cfa-Mir-885_pre stem-loop: involved in, IEA
- familiaris (dog) Cfa-Mir-9-P1_pre stem-loop: involved in, IEA
- familiaris (dog) Cfa-Mir-92-P2a_pre stem-loop: involved in, IEA
- familiaris (dog) Cfa-Mir-96-P1_pre stem-loop: involved in, IEA
- familiaris (dog) Cfa-Mir-96-P2_pre stem-loop: involved in, IEA
- familiaris (dog) Cfa-Mir-96-P3-v2_pre stem-loop: involved in, IEA
- familiaris (dog) lncRNA (ENSCAFG00000046541.2): involved in, IEA
- familiaris (dog) lncRNA (ENSCAFG00000051091.1): involved in, IEA
- familiaris (dog) lncRNA (ENSCAFG00000051364.1, ENSCAFG00845024858.1): involved in, IEA
- familiaris (dog) lncRNA (ENSCAFG00000052234.1): involved in, IEA
- familiaris (dog) lncRNA (ENSCAFG00000053190.1): involved in, IEA
- familiaris (dog) lncRNA (ENSCAFG00000053607.1): involved in, IEA
- familiaris (dog) lncRNA (ENSCAFG00000056703.1): involved in, IEA
- familiaris (dog) lncRNA (ENSCAFG00000058444.1): involved in, IEA
- familiaris (dog) lncRNA (ENSCAFG00030003951.1): involved in, IEA
- familiaris (dog) lncRNA (ENSCAFG00030019489.1): involved in, IEA
- familiaris (dog) lncRNA (ENSCAFG00030023741.1): involved in, IEA
- familiaris (dog) lncRNA (ENSCAFG00040004308.1): involved in, IEA
- familiaris (dog) lncRNA (ENSCAFG00040014366.1): involved in, IEA
- familiaris (dog) lncRNA (ENSCAFG00040016189.1): involved in, IEA
- familiaris (dog) lncRNA (ENSCAFG00845004245.1): involved in, IEA
- familiaris (dog) lncRNA (ENSCAFG00845004264.1): involved in, IEA
- familiaris (dog) lncRNA (ENSCAFG00845008716.1): involved in, IEA
- familiaris (dog) lncRNA (ENSCAFG00845017901.1): involved in, IEA
- familiaris (dog) lncRNA (ENSCAFG00845019764.1): involved in, IEA
- familiaris (dog) microRNA 450a-2 (ENSCAFG00845025003.1): involved in, IEA
- familiaris (dog) microRNA 569 (ENSCAFG00845024684.1): involved in, IEA
- familiaris (dog) microRNA cfa-mir-329b precursor: involved in, IEA
- familiaris (dog) microRNA cfa-mir-362 precursor: involved in, IEA
- familiaris (dog) microRNA cfa-mir-376b precursor: involved in, IEA
- familiaris (dog) microRNA cfa-mir-376c precursor: involved in, IEA
- familiaris (dog) microRNA cfa-mir-486 precursor: involved in, IEA
- familiaris (dog) microRNA cfa-mir-889 precursor: involved in, IEA
- familiaris (dog) miRNA (ENSCAFG00000020549.3, ENSCAFG00030001203.1, ENSCAFG00040020017.1, ENSCAFG00845009126.1): involved in, IEA
- familiaris (dog) miRNA (ENSCAFG00000020600.3, ENSCAFG00030006070.1, ENSCAFG00040021725.1, ENSCAFG00845028328.1): involved in, IEA
- familiaris (dog) miRNA (ENSCAFG00000020624.3, ENSCAFG00030002401.1, ENSCAFG00040000838.1, ENSCAFG00845021545.1): involved in, IEA
- familiaris (dog) miRNA (ENSCAFG00000022762.2, ENSCAFG00030005983.1, ENSCAFG00040001516.1, ENSCAFG00845004490.1): involved in, IEA
- familiaris (dog) miRNA (ENSCAFG00000026571.3, ENSCAFG00030008483.1, ENSCAFG00040005771.1, ENSCAFG00845019037.1): involved in, IEA
- familiaris (dog) miRNA (ENSCAFG00000026742.4, ENSCAFG00030003107.1, ENSCAFG00040007696.1, ENSCAFG00845005243.1): involved in, IEA
- familiaris (dog) miRNA (ENSCAFG00000050450.1, ENSCAFG00845005352.1): involved in, IEA
- familiaris (dog) miRNA (ENSCAFG00000052607.1, ENSCAFG00845009500.1): involved in, IEA
- familiaris (dog) miRNA (ENSCAFG00000052630.1, ENSCAFG00845016607.1): involved in, IEA
- familiaris (dog) miRNA (ENSCAFG00000052882.1, ENSCAFG00845002791.1): involved in, IEA
- familiaris (dog) miRNA (ENSCAFG00000053357.1): involved in, IEA
- familiaris (dog) miRNA (ENSCAFG00000053778.1, ENSCAFG00845021704.1): involved in, IEA
- familiaris (dog) miRNA (ENSCAFG00000054193.1, ENSCAFG00845026969.1): involved in, IEA
- familiaris (dog) miRNA (ENSCAFG00000054399.1, ENSCAFG00845005294.1): involved in, IEA
- familiaris (dog) miRNA (ENSCAFG00000054562.1): involved in, IEA
- familiaris (dog) miRNA (ENSCAFG00000054963.1, ENSCAFG00845022834.1): involved in, IEA
- familiaris (dog) miRNA (ENSCAFG00000054971.1, ENSCAFG00845011374.1): involved in, IEA
- familiaris (dog) miRNA (ENSCAFG00000054986.1): involved in, IEA
- familiaris (dog) miRNA (ENSCAFG00000055032.1): involved in, IEA
- familiaris (dog) miRNA (ENSCAFG00000056583.1, ENSCAFG00845013652.1): involved in, IEA
- familiaris (dog) miRNA (ENSCAFG00000056819.1): involved in, IEA
- familiaris (dog) miRNA (ENSCAFG00000058260.1, ENSCAFG00845015292.1): involved in, IEA
- familiaris (dog) miRNA (ENSCAFG00000058385.1, ENSCAFG00845023025.1): involved in, IEA
- familiaris (dog) miRNA (ENSCAFG00000058628.1, ENSCAFG00845015957.1): involved in, IEA
- familiaris (dog) miRNA (ENSCAFG00000058652.1, ENSCAFG00845005317.1): involved in, IEA
- familiaris (dog) miRNA (ENSCAFG00000058664.1, ENSCAFG00845005338.1): involved in, IEA
- familiaris (dog) miRNA (ENSCAFG00000059193.1, ENSCAFG00845010024.1, ENSCAFG00845013004.1): involved in, IEA
- familiaris (dog) miRNA (ENSCAFG00000059461.1, ENSCAFG00845003587.1): involved in, IEA
- familiaris (dog) miRNA (ENSCAFG00000059466.1, ENSCAFG00845001996.1): involved in, IEA
- familiaris (dog) miRNA (ENSCAFG00000059470.1, ENSCAFG00845005342.1): involved in, IEA
- familiaris (dog) miRNA (ENSCAFG00030003961.1, ENSCAFG00040019923.1, ENSCAFG00845009864.1): involved in, IEA
- familiaris (dog) miRNA (ENSCAFG00030010424.1, ENSCAFG00040004058.1, ENSCAFG00845015812.1): involved in, IEA
- familiaris (dog) miRNA (ENSCAFG00030018382.1, ENSCAFG00040017360.1, ENSCAFG00845002770.1): involved in, IEA
- familiaris (dog) miRNA (ENSCAFG00040009289.1): involved in, IEA
- familiaris (dog) miRNA (ENSCAFG00845005260.1): involved in, IEA
- familiaris (dog) miRNA (ENSCAFG00845006361.1): involved in, IEA
- familiaris (dog) miRNA (ENSCAFG00845018716.1): involved in, IEA
- familiaris (dog) miRNA (ENSCAFG00845027094.1): involved in, IEA
- familiaris (dog) miRNA (ENSCAFG00845027118.1): involved in, IEA
- familiaris (dog) miRNA (multiple genes): involved in, IEA

Further genes annotated to more specific terms (10):
- CNOT6 (CCR4-NOT transcription complex subunit 6)
- ZFP36 (ZFP36 ring finger protein)
- AGO1 (argonaute RISC component 1)
- CNOT7 (CCR4-NOT transcription complex subunit 7)
- AGO2 (argonaute RISC catalytic component 2)
- WTIP (WT1 interacting protein)
- LIMD1 (LIM domain containing 1)
- EIF4G1 (eukaryotic translation initiation factor 4 gamma 1)
- RAN (RAN, member RAS oncogene family)
- TRIM71 (tripartite motif containing 71)

GO term: miRNA-mediated post-transcriptional gene silencing
A post-transcriptional gene silencing pathway in which regulatory microRNAs (miRNAs) elicit silencing of specific target genes. miRNAs are endogenous 21-24 nucleotide small RNAs processed from stem-loop RNA precursors (pre-miRNAs). Once incorporated into a RNA-induced silencing complex (RISC), miRNAs can downregulate protein production by either of two posttranscriptional mechanisms: endonucleolytic cleavage of the RNA (often mRNA) or mRNA translational repression, usually accompanied by poly-A tail shortening and subsequent degradation of the mRNA. miRNAs are present in all the animals and in plants, whereas siRNAs are present in lower animals and in plants.
Identifier: GO:0035195
Synonyms: gene silencing by microRNA; gene silencing by miRNA; microRNA-mediated gene silencing
Parent terms: is a regulatory ncRNA-mediated post-transcriptional gene silencing
Child terms with annotated genes: miRNA-mediated gene silencing by inhibition of translation (8); miRNA-mediated gene silencing by mRNA destabilization (3); pre-miRNA export from nucleus (1)
